Organism: Homo sapiens
Source: Human Phenotype Ontology gene annotations

Genes with this phenotype in their diseases (2):
- DHX16 (DEAH-box helicase 16): neuromuscular disease and ocular or auditory anomalies with or without seizures (OMIM:618733, 1/4)
- KIF11 (kinesin family member 11): microcephaly with or without chorioretinopathy, lymphedema, or impaired intellectual development (OMIM:152950, occasional)

Phenotype: Chorioretinal lacunae
Punched out lesions in the pigmented layer of the retina.
Identifier: HP:0007858
Parent terms: is a Abnormal chorioretinal morphology
